Organism: Homo sapiens
Source: KEA3, GTEx.coexp library
Content: genes co-expressed with the kinase across GTEx samples

Co-expressed genes (300):
A1BG-AS1 ABAT ABI2 ACBD7 ADCY8 ADCYAP1R1 ADGRB1 ADGRB2 ADGRB3 ADORA1 AHCYL1 AIFM3 ALDH5A1 ALDH7A1 ALDOC AMER2 AMZ1 ANKS1B APC2 AQP4 ARF3 ARHGEF26-AS1 ARHGEF9 ARL3 ARNT2
ARPP19 ASB3 ASIC1 ASPHD1 ASPNAT ASTN1 ATP1A2 ATP1B2 ATP6V0E2 BAALC BAIAP2-DT BCAN BEX4 BRINP1 BTBD9 C18orf32 C1QTNF4 CA11 CABLES1 CACNA1E CACNG4 CACNG7 CADM2 CAMKV CASKIN1
CCDC106 CDH20 CDH4 CDIP1 CELF5 CHST1 CHST10 CIT CORO2B CPE CPLX1 CPNE6 CPT1C CRB1 CRB2 CSPG5 CST3 CTNNA2 CTNND2 CTXN1 CYP46A1 DCLK2 DCTN1-AS1 DDAH1 DIPK1C
DISP3 DLG4 DLGAP3 DLL3 DNAL1 DPYSL2 DTNA DYNLL2 EFR3B ELOVL2 ENHO ENKUR EPB41L1 ERBB4 ETNPPL FAIM2 FAM107A FAM120C FAM168A FAM171A1 FAM171B FAM181B FAT3 FBXL16 FBXO2
FMN2 FOXG1 FRMD5 GABARAPL2 GABBR1 GABRA2 GABRA4 GABRB1 GABRG1 GAD2 GAREM2 GDF1 GDF11 GET1 GLUD1 GNA12 GNAO1 GNG7 GPC5 GPM6B GPR143 GPR158-AS1 GPR27 GPR37L1 GPR75
GPRC5B GRIA3 GRID1 GRIK4 GRM3 GSG1L HABP4 HAGHL HCN2 HEPACAM HHIPL1 HPCA HRH3 HSPBP1 IL17D INSYN1 INSYN2A ITM2C ITPK1 JAKMIP1 JPH4 KBTBD11 KCNF1 KCNIP1 KCNJ10
KCTD17 KIAA0319 KIAA0930 KIRREL3 LGI1 LHFPL3 LHX2 LINC00290 LINC00641 LINC01114 LINC01122 LINC01551 LINC02123 LINC02525 LIX1 LMF1 LMTK3 LRRC3B LRRC4B LRRC7 LRTM2 LSAMP LYPD1 MAGI2 MAP6
MAPK1 MAPK10 MED29 MEGF10 MEGF8 METRN MIR9-1HG MIR9-2HG MLC1 MMD2 MORN4 MRFAP1 MRO MT3 MTSS2 NACC2 NCAM1 NCAN NCDN NDP NDRG2 NECAB2 NGRN NIM1K NKAIN3
NKAIN4 NLGN3 NPAS3 NR2E1 NRG3 NRSN2 NSG2 NTRK2 NTSR2 NWD1 OBI1-AS1 OLFM2 OMG OPHN1 OSTM1-AS1 PALM PANTR1 PCDH10 PCDH9 PCDHGC3 PCYT1B PDE7B PEA15 PHACTR3 PHLPP1
PHYHIPL PIANP PITPNC1 PLPPR1 POLR3H PON2 POU3F2 POU3F3 PPP1R16B PPP1R1B PPP2R2B PPP2R2C PPP3CA PRTFDC1 PSD PSD2 PTPN5 PTPRZ1 RAB40B RANBP3L RGS20 RIMS4 RLBP1 SALL3 SCD5
SCG3 SDC3 SERP2 SFXN5 SH2D5 SHISA7 SIX3 SIX3-AS1 SLC1A2 SLC1A3 SLC25A18 SLC25A23 SLC39A12 SLC6A1 SLC9A6 SLCO1C1 SLITRK2 SMIM45 SMOX SNN SNPH SNTG1 SNX32 SOWAHA SOX1-OT
SOX2 ST8SIA3 STON2 STOX1 SYNDIG1L SYT11 TCEAL2 THRA TLCD5 TMEM132A TNIK TP53BP2 TSPAN7 TSR2 TTBK1 TTYH1 TUBB2B TUNAR USP46 VAC14-AS1 WASF3 WDFY3-AS2 YJEFN3 YWHAE ZNF428

Kinase: MAPK4 (mitogen-activated protein kinase 4)
